Organism: Dictyostelium discoideum
Source: Gene Ontology annotations
Aspect: molecular function
Evidence codes: IBA biological aspect of ancestor

Genes annotated directly (1):
- prpf4 (U4/U6 small nuclear ribonucleoprotein): enables, IBA

GO term: U4 snRNA binding
Binding to a U4 small nuclear RNA (U4 snRNA).
Identifier: GO:0030621
Parent terms: is a snRNA binding
